Organism: Homo sapiens
Source: Enrichr library Rummagene signatures
Set type: gene sets mined from supplementary tables of open-access papers
Resource: https://rummagene.com/

Labelled up (3):
- HSPA4L (heat shock protein family A (Hsp70) member 4 like)
- NHP2 (NHP2 ribonucleoprotein)
- XYLT2 (xylosyltransferase 2)

Gene list: PMC9585723-40364 2022 423 MOESM5 ESM.docx-4-mRNAs Up-Regulation
Study: PMC9585723
